Organism: Homo sapiens
Source: Harmonizome dataset Sanger Dependency Map Cancer Cell Line Proteomics
Set type: cell line
Association: gene-cell line associations by differential expression of genes across cell lines
Measurement: protein expression by mass spectrometry

Higher abundance (98):
FGF11 SRA1 SPC24 UAP1L1 CYFIP1 PPM1F JMJD6 MED29 KIFAP3 SAAL1 PFKP SPC25 TCEAL3 INTS6 CDH26 LDHA COPRS HMCES CSRP2 PBK MZT1 SPAST ATOX1 BPTF TAF10
RGS22 WBP2 MARK3 UPP1 MAFF NRP2 MCAM APOB PRKAR1A RCHY1 PRKRIP1 PGK2 EXOSC7 GBF1 CDK2 DAG1 SAP30BP SELENBP1 PIP5K1C SH3PXD2B LOC646034 GSN UBE2O SIM2 ZNF622
CIT SIRT2 AHDC1 PYGB MID1 CFAP47 G3BP1 OXSR1 TK1 SYNE1 PRPSAP1 CADM4 GALK1 NBAS MAPK1 TRIM26 FANCA GDF15 MORC2 NGFR PGM5 WDR55 PTCD1 PTPN23 FKBP1A
LRRC27 EEIG2 ANLN UBE2S GBE1 KMT2D IQGAP3 ASTN1 DTYMK EVC2 STK24 EHD4 UBE3C DCPS COL13A1 PGM1 SCRN1 HERC4 CD320 ABLIM1 PRNP POLR2H HK2

Lower abundance (97):
PPA2, MLANA, PLAG1, KHK, NKIRAS2, WIPF2, VRK1, PCID2, VPS72, EHBP1L1, GOLGA5, ECH1, THOC1, BRD2, NEK7, NIPBL, IFI35, LOC105378759, FNBP1L, PPP1R3D, FLOT2, MEAF6, RHOT1, SLC25A12, PARS2,
TRRAP, YES1, ZNF292, ABL1, DDX28, SETMAR, NFRKB, SMIM20, AKAP9, MTND2P3, CALCOCO1, DNAJC16, CMAS, MCU, TERF2, MED4, RABGEF1, CA9, COG4, FLOT1, TTC5, BCR, SLC6A16, POLRMT, SLN,
CAPN7, CDCP1, MED20, CUX1, SUZ12, STAT2, THNSL1, GSKIP, ALDH6A1, CCAR2, PALM, RCSD1, PCCA, GHITM, SLC35E1, RPRD2, MIEF1, BAG2, EIF4A2, AHCTF1, TSLIG1, AURKAIP1, TTN, STAG2, TMEM132A,
PANK4, PUS1, C19orf47, PCNT, CIB1, CHCHD1, THOC5, HNRNPA3, KRT24, DHRS4, SNRPF, RPP38, GLCCI1, NIPSNAP1, PHYKPL, PBRM1, HNRNPC, PEX5, MED17, ISCA1, SLC25A1, GLE1

Set: MEL-JUSO
cell line derived from Melanoma Tumour (Cell Model Passports, SIDM00336)
Link: https://cellmodelpassports.sanger.ac.uk/passports/SIDM00336
